Relations of Homo sapiens KCNK13 in curated interaction databases, through Pathway Commons

KCNK13 interacts with LMNA (BioGRID) [PMID 24623722].